Set: Circularly permuted (CP)-type guanine nucleotide-binding (G) domain
Species: Homo sapiens
Database: Harmonizome dataset InterPro Predicted Protein Domain Annotations
Link: https://www.ebi.ac.uk/interpro/entry/IPR030378
Set type: protein domain
Association: protein-protein domain associations by sequence similarity to domain signatures
Measurement: association by computational motif search

Genes (7):
- GNL3 (G protein nucleolar 3)
- GNL2 (G protein nucleolar 2)
- NOA1 (nitric oxide associated 1)
- GNL1 (G protein nucleolar 1)
- LSG1 (large 60S subunit nuclear export GTPase 1)
- MTG1 (mitochondrial ribosome associated GTPase 1)
- GNL3L (G protein nucleolar 3 like)
